Relations of Homo sapiens TULP4 in curated interaction databases, through Pathway Commons

TULP4 interacts with ABL1 (IntAct) [PMID 17474147]; BAG3 (BioGRID) [PMID 33961781]; CASK (BioGRID) [PMID 33961781]; CUL5 (IntAct/BioGRID) [PMID 21145461, 28514442, 31253590, 33961781]; DLG1 (BioGRID) [PMID 33961781]; ELAVL1 (BioGRID) [PMID 19322201]; ELOB (BioGRID) [PMID 31253590]; FAM168A (BioGRID) [PMID 33961781]; FYN (IntAct) [PMID 17474147]; HNRNPL (BioGRID) [PMID 28611215]; MAGI1 (IntAct) [PMID 28514442]; NEDD4 (IntAct/BioGRID) [PMID 35044719]; PIK3R1 (IntAct) [PMID 17474147]; RNF7 (BioGRID) [PMID 33961781]; SRC (IntAct) [PMID 17474147]; STXBP4 (BioGRID) [PMID 33961781]; TOP3B (BioGRID) [PMID 35748872]; TRIM25 (BioGRID) [PMID 29117863]; TSEN15 (BioGRID) [PMID 33961781]; VIRMA (BioGRID) [PMID 29507755]; WWP2 (BioGRID) [PMID 31048545, 33961781]; YAP1 (BioGRID) [PMID 27684187, 30472188].